# HB25 (AT5G65410) (part 1 of 5)

Organism: Arabidopsis thaliana
Source: AGRIS AtRegNet

DAP-seq targets, PMID 27203113 (13751):
PFT1, PREP2, AT4G12930, AT4G21740, BIM1, PDIL1-4, WRKY48, AT5G64910, AT3G31440, HSD2, CPK13, CYP707A3, SFP1, PSD, AT5G40720, AT1G44224, TPPI, AT2G15840, PP2-B15, FBS1, SAG29, AGL19, RVE1, COPT6, AT3G46420,
AT3G43910, AT1G54095, NRB4, AT3G04840, AT4G30010, AT2G39710, GPAT3, AT1G55045, AT1G60180, AT2G30150, LCR83, AT5G26320, AT3G49770, CCT, AT1G60150, ADF1, PHT4;3, SUT2, AT2G31490, MYB47, SHP1, AT4G26210, ALA1, AT1G02965, PIRL8,
AT1G58245, AT4G06494, FLC, J20, AT1G23074, AT1G52857, AT4G37553, AT1G67875, AT1G51300, MIR156c, AT2G26130, AT5G46300, THAS1, AT1G28930, AT1G41840, AT5G35890, ATHB13, AT1G56385, KP1, LHT7, EMB3011, AT1G01180, PMAT1, AT5G12400, ERF38,
AT1G75400, BCP1, AT2G47670, AT1G66855, SK18, AT5G40140, CYP71B30P, AT5G54145, AT5G50011, AT5G62780, AT3G61827, AT1G21000, AT1G43180, AT2G44578, AT5G67630, AT1G78060, PG2, AT4G37880, PFI, AT3G27883, MSH5, AT1G41870, AT3G26855, AT1G07615, APS2,
AT1G42655, GAUT6, EXPA14, RBOHD, CYP59, AT1G14048, MSL9, AT1G43666, CYP705A24, AT1G35420, TCP2, SEP4, AT3G51290, CHX3, CCD7, AT3G29580, AT5G63740, AT1G13195, STP11, OFP11, SPS2F, PMEI1, AT4G39404, AT1G29670, AT4G30250,
AT3G58676, AT4G36180, UMAMIT46, PUM13, AT4G11990, AT2G23520, TBL37, OMTF3, AT4G31875, AT2G23060, AGP24, AT3G22180, AT2G06810, HB22, AT1G34750, AT2G25025, XTH29, AT2G05760, AT5G16920, AT5G25990, ACO3, FOLB1, PHV, AT4G17585, AT4G01355,
TED3, ACS, AT2G44940, SDR4, WRKY43, MYB60, AT4G08868, AT5G31122, AT2G07590, AT5G50012, RPSAb, GH9B15, AT3G05950, AT5G66816, AT4G23870, RTFL15, IRX14, AT5G53830, AT5G44080, BAM4, Sadhu4-2, AT1G26940, MCM5, ERF9, CPFTSY,
AT2G05010, AT2G40760, AT3G61260, AT3G25640, PDLP3, AT3G17740, AT3G58130, AT4G33910, AT1G49930, AT5G42504, AT1G79060, CYCA3;3, PHE1, JRG21, AT2G05786, FDM2, CBSX6, AT4G30662, PRA1.F1, AT5G28060, AT3G49115, AT4G17660, PGR3, AT3G42200, AT4G22650,
GH3.4, AT3G42714, AT1G02460, MNS3, HFR1, AT5G04810, AT2G23970, AT4G13630, AT5G05640, ATDOF4.2, AT5G47980, AT3G27030, AT4G17720, AT3G44783, GH9A1, AT4G18860, AT3G02500, AAE13, AT1G49350, AT3G22710, AT5G35560, AT2G10960, AT4G04590, AT3G42400, AT5G57820,
LBD15, GPX6, AT4G02489, AT5G17340, LGO, AT3G17265, ABCA4, AT3G32032, FIS1B, B ALPHA, AT1G06860, VPS24.2, AT3G49950, AT1G33615, AT1G65240, UGE2, IGMT2, UBP15, AT3G24465, AT5G25030, AT1G61350, AT2G15870, SULTR2;1, AT2G10450, AT2G38830,
AT3G25680, EXGT-A3, CLE27, MEE62, AO, COV1, AT1G72920, PATL1, AT1G58050, AT4G30970, DRP5A, AT3G57890, AT1G45832, AT4G25920, CSN5B, YUC5, SUVH6, AT5G64250, AT5G63940, AT5G24010, VRN5, AT5G13205, AT1G77885, AT5G67411, MIR167a,
AT5G28935, CYP76C3, AT1G67150, VAMP725, AT1G10180, AT4G14980, AT5G33200, AT3G44428, ARI14, BHLH101, AT3G47280, AT3G61826, AT1G43665, GLUR2, AT3G07190, IAA15, AT1G56423, AT1G66852, AT2G23450, RXF12, AT5G39532, AT5G07685, AT2G18540, AT5G42610, AT1G08760,
SULTR3;2, AT5G28710, AT1G35050, AT5G38396, AT5G42770, AT3G61330, RPK1, AT3G23040, AT2G17460, TPS1, HB31, AT2G44140, AT4G16650, CYCT1;1, SFR2, ABCI15, WRKY71, AT4G24200, WRKY27, AP19, emb1345, AT1G32910, AT3G43660, AT4G06498, ZCF125,
HPT1, ACHT5, ATG8G, AT4G10170, AT2G16200, AT2G16592, TUF, AT1G60890, cPT5, XYL1, AT1G14260, UBP3, SPT, RAN4, OMT1, HEXO3, AT4G01610, UPL7, UMAMIT22, AT3G29618, MCT1, AT1G17780, AT1G52347, AT1G56480, WRKY55,
AT5G41140, AT4G21445, AT1G22767, AT1G11540, AT1G62060, AT3G16940, MPK17, RLK4, HDT4, MIR830, AT2G02640, AT3G48760, MED8, AT1G66890, AT3G45090, AT1G71320, DOF4.5, AT2G25185, AT4G13590, AT1G06250, AT2G30933, AT3G24518, AT5G24370, AT3G28670, AT5G60978,
AT4G00305, MYB7, MEE12, ADH1, AT5G59350, AT2G18420, CHIL, AT4G26483, AT4G09480, STM, RABH1d, NAC095, FAR4, AT3G55390, AT4G11940, AT5G04030, EDA5, WR3, HOL2, AT5G35480, AT3G43990, AT1G70570, AT4G02733, AT5G28712, AT5G37478,
AT5G25170, ERD2B, AT1G10657, AT1G58643, AT3G01690, FRA1, AT4G19920, AT5G40810, AT3G32180, AGAL2, AT3G10590, SOB5, AT2G03937, AT2G05890, AT3G30187, AT4G04880, AT2G20720, MIR867, GRL, NRAMP3, AT5G11580, AT1G68960, AT2G24205, NHL25, AT2G07740,
MIR394a, AT2G14520, AT2G37030, AT3G59170, AT5G57391, LURE1.5, AT3G29180, WIT2, AT2G30310, AT4G32020, ACT11, BNQ2, NodGS, AT1G23330, ENT4, LysoPL2, MIOX4, MAKR1, AT5G54100, AT1G45688, RALFL5, AT2G24350, AT1G66045, GPAT6, AT1G49790,
ENODL1, MT1A, AT3G22415, AT5G42330, AT4G11560, AT1G52050, AT1G18290, AT3G48860, AT3G14025, AT4G22580, PP2CA, TUA4, AT1G55450, AT2G28140, eIF6A, AT1G48070, AT2G47350, AT3G05150, RCD1, AT4G30450, AT3G51100, AT5G10946, AT2G26860, ATSYTF, SOB3,
AT2G03110, MDHAR, AT2G40520, AT3G45755, AT4G01130, AT5G30450, ATPMEPCRC, WAVH1, LOX5, AT2G39445, XYP1, AT5G56240, AT5G49448, AT5G54540, AT5G62510, AT3G11100, AT3G30391, CRK23, AT2G22426, MYB22, SMU2, GATA26, AT1G19830, DRT100, AT4G36000,
GB2, COR27, AT2G11660, AT4G27930, AT1G70518, DRP3A, EXO70E2, SEP1, DEAR3, AT3G43833, AT3G28140, AT1G66235, AT5G23690, AT2G21180, AT4G12530, AT3G30778, AT4G25433, AT1G42736, MAP70-2, XI-I, NRPE7, AMT2, AT3G58975, sks11, AT2G38710,
CID9, AT4G10150, AT1G60690, AT1G43040, AT2G11870, AT2G21172, FBH4, AT4G00651, GBSS1, HVA22D, AT2G22802, AT5G11940, AT3G26440, AT1G15560, CHC1, MIR159b, CDS5, AT5G50860, PFA-DSP4, AT1G79160, AT1G14470, MIF2, AT5G37474, AT4G17020, SULTR4;1,
AT3G42700, AT4G28920, AT4G04130, XTH26, AT4G17690, AT3G30200, RSH1, AT3G12012, AT1G15400, AT3G30190, GA20OX2, FUS9, AT5G38220, AT4G27657, AT5G64341, PAP26, AT1G65200, TBL24, AT3G46470, AT5G02690, AT2G39980, CYP702A6, AT4G14280, MYB110, AT5G66390,
AT1G33460, AT4G17140, GLP5, CYP79A2, MIR834, AT4G37380, ZIF1, AT5G41770, AT1G11185, AT5G42190, AT5G33390, AT1G29210, AT1G23840, BRC1, AT3G42180, LSH9, AT3G43050, 5-FCL, AT3G53550, AT1G11550, AT5G35732, CYP71B14, NAC011, AT5G42950, AT5G35730,
AT3G31970, EMB140, AT2G16340, SLP2, AT5G65166, MYB76, AT2G11830, AT4G27300, HAK5, AT5G25100, AT1G75050, AT5G67170, NAC050, AT1G05790, AT3G05155, AT5G65480, AT5G67620, AT1G04390, AT3G03550, AT2G19310, AT4G22940, GSTU11, AT2G01540, AT4G23820, PP2-B2,
AT5G44860, AT5G06180, AT2G01800, DDF1, CRK42, AT5G23212, AT5G16740, AT2G04170, AT5G37795, ECA2, AT3G26460, AT5G52410, TTA1, PLP4, AT1G24620, AT3G30685, AT3G44390, AT5G05030, AT1G12000, AT5G62260, AT5G66940, HB28, TET3, AT3G04990, MIR158b,
AT1G16950, AT2G02670, AT4G16640, AT5G32800, AT5G63640, AT1G67330, SUVH2, AT5G46030, AT2G36130, AT2G04080, AT2G26695, PUM15, AT3G22810, PSAH-1, AT4G25170, AT1G77682, APG8A, ILR1, AT5G03610, ALMT9, AT2G30120, FLS3, AT5G30060, PAP20, AT1G70640,
LINC4, AT2G07540, AT2G15128, AT4G22720, AT3G28295, AT4G10650, AT5G20310, AT1G19390, AT1G34281, ABCG34, AT3G01175, AT5G33533, AT3G13140, LOV1, EIF4E, AT2G07640, AT5G50805, AT5G41870, AT5G35756, SOS2, AT5G29040, AT1G73380, AT5G29058, AT5G51380, CMT3,
AT1G17620, AT4G06535, AT4G11410, CBSX5, AT2G40260, PIP3, AT4G07990, AT5G63620, AT1G70360, AT1G52191, AtSec20, MEK1, AT2G41830, AT3G04930, AT2G11450, AT5G55040, AT4G07944, AT5G43535, AT3G57790, AT4G09950, AT3G15690, MBD13, AT5G38700, YAK1, AT3G24240,
AT5G53780, AT5G41670, AT5G32678, AHL19, AT1G60420, BLH6, AT3G27290, AT5G19540, UMAMIT31, CYP71A27, AT5G19630, KUP11, AT4G26485, ATCRT1, AT5G52990, AT2G38365, WLIM2a, MES5, GRI, AT5G28698, AT1G67430, AGP7, NGA3, LCR13, AT5G62760,
Cand7, MIR414, AT4G31230, AT1G74290, AT4G13200, AT3G27990, AT4G04423, AT5G36130, AT5G08075, SK 11, AT2G24285, PP2-B4, J11, WRKY24, RAP2.6, AT4G10060, AT1G51090, NAC073, AT5G35736, AT3G10180, APRR2, AT5G25590, NAC066, AT1G45170, AT3G58890,
AT4G03728, AT5G49440, PTR3, WEB1, GH9C2, PAL2, AT1G10040, AT1G69570, AT3G32465, AT4G18596, BBD1, AT2G10931, BEH1, AT4G00755, PDH-E1 BETA, HSI2, AT1G44960, AT1G44890, AT4G11945, AT5G41400, ATG8F, CYP735A1, AT3G19200, AT1G51970, AT3G25260,
FRA8, AT2G28410, YSL4, ECS1, BGLU31, BBX8, YAB2, LRL2, AT5G22430, AT3G07080, AT2G19010, AT3G50350, AT1G24210, AT2G19050, ABS2, EC1.3, AT4G08200, AT4G08540, AT2G16530, AT1G56220, ELF4-L2, AT5G14410, MYC4, CPK30, AT1G63140,
AT3G27835, SYP112, UXS6, AT2G04031, AT5G07475, PSEUDOSRKA, AT3G32036, AT5G06700, UBC8, IAA14, AT2G34140, PAP29, SPPL4, AT3G44090, AST91, AT1G43150, AT5G30460, AT5G59990, PHO1;H1, AT3G22800, AT4G15430, CLE3, JAZ6, AT1G05990, AT5G42210,
AT5G25820, UTR3, AT2G17845, CYP79F1, AT1G04425, AT5G02025, ARV2, AT5G53010, RBP47A, AT5G24350, AT3G43430, AT5G17110, AT4G08340, NHX2, CRF11, AT4G03824, AT4G18840, AT4G32750, NPC1, MES16, GSTU18, AT2G12880, MSRB5, AT1G19500, PI4K GAMMA 7,
AT1G34580, AT4G04601, CYP71A13, AT1G47485, CDF3, CEP2, AT4G38200, DER1, AT3G18773, AT5G19485, PRR2, ESL1, AT4G38870, AT1G63600, AT3G27240, AT1G02470, WAT1, AT3G07010, AT1G63105, AT1G31163, MYB52, AT1G34500, MYB34, AT5G57720, AT3G51150,
AT2G12905, ARAB-1, CPK25, CYCD4;2, AT4G08022, AT5G25360, TUB8, AT4G05470, AT5G52055, AT4G18970, AT4G10320, AT4G13720, RPP27, AT4G35837, cPT8, cwINV4, AT1G11970, AT1G10190, AT3G01230, AT3G07270, AT5G18940, AT4G03810, AT5G65925, FUT6, BGLU40,
AT2G12330, AT1G54400, CHX15, AT4G23360, AT3G27520, SIS, ALDH2C4, AT2G12630, PKL, CYP94C1, AT3G29240, AT5G22550, UBC9, PDV1, AT3G29175, LPR2, FMO GS-OX4, CSLD5, AT5G60945, AT1G47980, AT4G31470, CYP76C4, MSI3, BLH7, AT3G02880,
AT1G47465, ALD1, AT5G43200, AT1G67530, DVL21, AT1G17400, AT4G05160, AT5G24735, AT3G57470, AT1G05562, AT4G03010, AT2G12760, MAPR2, AT2G03240, AT3G32966, AT2G42140, HGL1, AT1G80850, AT4G39900, AT3G21010, AT3G42230, AT5G45650, AT4G08091, EXPA16, AT3G29185,
AT4G10470, AT2G23870, ABCB15, AT4G22635, AT5G07420, AT2G12290, ERL1, AT5G65440, AT2G11166, AT5G18460, PERK1, RSL1, AT3G25573, AT1G02670, PPR40, SAG13, CSY5, AT5G43105, AT2G46930, MLP28, FRU, AT1G75710, AT5G28240, AT3G43090, AT5G42765,
PPI2, CRCK2, AT2G31790, AT2G28053, AT1G33820, AT5G59613, AT3G44175, AT4G28930, AT5G37125, DOT1, LACS9, AT3G50030, AT3G50550, AT2G18690, FAD3, UGT71B1, EXO70H5, POLD4, AT5G53070, AT2G24617, AT2G25420, AT2G45820, AT3G29762, DMP1, ESP,
ARAC5, AT5G05050, AT2G07395, AtPOT1b, LECRKA4.2, AT5G57150, AT3G48650, AT3G10910, AT5G64816, AT5G28644, AT2G48030, AT1G02305, AT5G50350, BBX12, AT5G67610, AT5G16120, AT3G18362, AT1G63960, AT1G43910, MEMB12, AT3G56220, AT1G24010, FOLB3, PPCK2, FH4,
AT4G12210, BIGYIN, TPS5, AT2G12340, PIRL4, AT4G29950, LOG4, AT1G32190, AT3G24250, INT4, AT5G29708, AT3G23060, AT2G42885, AT4G08264, AGP25, AT3G06868, AT4G08135, KRP6, AT1G71520, AT1G33780, AT5G48420, AT4G19620, AT2G10940, AT4G08740, AT4G09670,
AT3G56930, AT4G08430, AT3G44220, LBD16, AT3G26612, AT1G65720, AT2G19880, FAF3, AT5G49680, AT1G50740, DEL3, AT3G51057, SAMBA, ROPGEF8, AT5G11220, AT1G51172, AT2G03972, AT5G06800, ABCB18, AT5G41170, AT5G35608, AT1G27060, AT1G43250, AT1G76460, INP1,
AT5G50370, ATA27, BRL3, AT3G31425, tny, AT1G28447, FIB4, BEH3, CVL1, CHX26, AT2G04620, AT4G07965, MIR166a, FRO2, RIC10, AT4G17440, AT4G19510, AT4G06701, AT2G43240, ABCB6, AT4G35380, AT2G26940, AT1G21020, AT4G39345, AT2G06430,
AT5G37710, AGL98, AT3G54930, MTM2, AT3G43528, AT3G06070, BOR1, MPK16, AT5G35800, LHY, AT5G35413, AT4G04953, AT1G15640, AT3G49350, AT3G23270, AT1G53180, PIT1, AGP3, AT4G08550, AT2G30100, AT1G09160, AT4G20310, AT2G46890, LATE, AT1G69060,
AT1G27580, AT2G24696, AT1G01800, VHA-A2, AT5G48175, AT4G32105, AT4G31320, RR5, AT1G63560, PIP5K1, AT3G27570, AT4G11770, AT5G13825, AT1G33130, AT1G02700, AT4G24290, AT5G38170, AT5G28675, AT5G38760, AT5G28673, PHS1, PRMT4A, AT5G24170, AT1G53265, AT1G63410,
IRT1, PUP4, TRM28, AT4G29030, AT2G06555, AT4G05590, AT5G35535, AT4G06570, AT2G40435, AT2G14300, ABCG2, AT3G50301, HR4, AT5G37610, RBCS2B, AT4G23364, AT3G52055, AFH14, AT3G44800, AT4G15955, AT2G15012, PGM2, TPS10, AT1G67390, AT4G01890,
AT1G78350, WRKY36, AT4G19520, UTR6, PAL1, AT3G42251, AT3G09830, SHM1, AT4G26940, AT1G57660, UMAMIT23, ADT5, AT2G23900, PCS2, AT2G12590, AT1G77730, CYCD3;2, AT5G60840, AT4G22485, AT1G66760, AT4G01020, AT1G70581, AT1G14770, AT4G08490, AT5G20560,
FUM2, EMB3142, CASP3, MYB29, AT2G18980, AT5G51812, AT1G66320, AT3G15960, AT4G36860, AT1G30260, AT3G60320, SDG11, AT1G66475, AT3G16850, AT1G11090, AT3G42557, BSU1, cPT9, AT2G15555, AT4G12060, AT5G35180, AT1G09360, AT1G35510, CSLA11, emb1187,
AT1G67910, AT5G67340, AT3G24640, AT5G26080, AT1G66710, AT5G45950, CESA5, ATR2, TBL41, AT5G25757, AT4G02930, AT3G28412, AT1G44120, AT3G11590, XRCC4, AT5G24130, CYP706A1, GTA2, AT5G63630, MAP70-1, AT5G38383, AT4G07320, TRO, AT1G76880, AT4G07524,
DAG1, PYR1, AT4G13575, DIP2, AGL86, RLP44, AT1G03010, AT2G14190, AT3G27540, AT3G24760, TCP20, AT1G27110, MYB37, AT5G54530, DRM1, AT2G18323, TIM9, AT3G17550, CUC2, VAMP721, STP4, AT2G35070, AT3G01260, NGA1, GATA19,
COB, AT5G38810, ANNAT3, AT4G32480, AT4G32375, AT5G33075, AT1G43005, SPL4, AT1G28375, ARFB1C, AT4G10895, AT1G43310, AT5G62750, AT5G04270, PDE329, WVD2, ARA6, APEM9, AT2G34320, PRL1, NAC083, AT1G50160, RUP1, FLA13, AT2G16620,
AGL61, CBL8, OEP7, AT5G04780, AT1G04430, AT4G10110, AT2G14378, AT5G28280, AT1G68670, AT4G17940, AT4G17240, AT5G51260, SIGE, AT5G44600, AT4G06752, AT1G26930, OFP10, AT2G14910, CYCD5;1, AT2G02600, AT2G36700, AT4G20880, AT1G73470, AT3G23950, AT4G08347,
AT3G08620, HL, EIL2, AT2G35658, SPL11, KCO6, LTPG2, AT4G36750, AT3G53402, AT1G30200, AT5G31719, ZCF37, PYL1, AT1G65985, AT1G76620, NIP3;1, AT5G24180, AT5G37590, Cand8, AT2G21020, AT1G79120, AL7, AT5G50130, AT5G50880, GRF4,
LUL3, AT1G59790, CYCB1;5, AT5G13260, EML1, GA2OX4, FACT, AT3G05500, RBOH F, AT1G28040, AT3G59765, AT2G03900, GLP8, RHS17, AT1G36670, APX5, AT1G24300, DIR6, AT5G42940, AT4G32610, AT3G13590, AT5G27480, AT1G33530, AT5G25490, LCR22,
SARD1, AT5G60250, HCF153, GSTF6, AT5G28470, AT2G36410, PCAP1, AT4G31895, AT1G57540, AT4G20220, CSI1, AT3G49710, AT3G16175, AT1G68630, AT3G25270, ACS9, AT3G25950, AT3G13600, AT1G49280, LCR54, AT5G53451, LOL1, OFP12, SUC9, AT3G20885,
TPP2, AT2G28040, AT2G33710, DPA4, AT5G54095, AT5G35912, AT3G26390, AT4G07812, AT4G07339, AT5G01070, BEE3, AT1G18740, NAPRT1, AT5G48605, AT2G03560, AT4G39670, AT3G58630, AT2G07750, GATL2, AT5G38090, AT5G60090, DGL, AT4G19730, ACHT4, ARGOS,
AT2G07230, AT1G22230, AT2G39270, ICK3, AT3G28540, SIR, AT4G18000, GATA5, AT1G56630, ARP6, AT2G43890, XTH28, UMAMIT30, AT1G10747, AT3G28660, AGL24, AT3G49210, AT3G55190, AT5G61340, AT3G14240, NF-YB5, MYBR1, AT2G30090, AT3G44690, AT3G30859,
TIFY8, AT5G21110, AT2G32795, AT5G32037, AT5G64030, ftsh7, GRF11, AT2G06822, AT3G29970, AT5G53880, AT2G04220, AT5G35753, JKD, AT5G27990, MYB87, MEE59, PUP18, SMT3, AT1G66180, AT1G70970, EIL3, AT5G15070, AT1G58120, AT1G67300, UCL1,
AT5G37145, ASP5, AT5G56865, UMAMIT20, AT1G55230, AT3G11290, AT4G13572, MIRO1, AT5G24879, AT1G42525, LRX3, AT5G47225, AT2G03980, CEJ1, AT4G18690, GLN1;4, AT4G02360, AT1G23340, INT1, AT5G40300, AXL, TOC33, LBD31, AT1G69900, AT1G27120,
FVE, MAP3KA, WRKY29, AT1G34405, AT1G26797, AT5G48140, AT4G29650, AT1G68220, AT2G20050, RBL13, AT2G23148, ESM1, KCS2, GSTU12, AT1G52900, MYB16, MES15, AT5G34869, AT1G67720, AT1G73660, AT1G54445, AT5G39080, AT5G23100, PDCB4, EMB3135,
AT1G22420, CYP38, PHR1, PEPR2, AT1G66220, AT1G56690, AT1G27921, AT2G47550, AGL6, AT4G03305, AT3G42770, AT5G28897, AT2G11271, ML2, SPL12, AT4G27597, MIR868, Hop2, WCRKC1, AT2G32520, MSRB8, AT1G30845, RPL18, MYB66, AT3G45638,
AT3G62907, AT2G41160, AT2G37530, DOG1, AT5G26114, DUF6, WDR5a, NAC069, WRKY31, AT5G04170, AT5G33392, AT5G39110, AT1G75280, AT2G10405, AT4G08115, AT1G73810, ATRER1A, AT1G51802, AT5G38200, AT1G51810, AT3G11930, AT1G10490, AT5G34839, AT5G23700, AT1G55690,
AT3G29633, EDL2, AT2G04590, OFP16, AT1G31310, AT1G69080, AT5G11660, AT2G37930, SAD1, AT3G60660, ABCC4, MLO3, AT1G30250, AT4G09500, AT3G10330, AT4G31810, LigB, AT2G15780, TBL26, FUT3, AT2G41870, FLA15, CP1, SULTR3;4, MC3,
AT1G33055, EMB1075, HO4, AT5G15820, EER5, XTH2, AT3G16210, BGAL8, AT-HF, EXPB2, AT2G16050, AT2G33830, AXS1, AT4G34975, UMAMIT8, AZG2, AT5G60720, AT3G44140, AT3G58200, AT2G15960, AT3G08943, SBE2.1, AT4G06619, VEL1, AT4G08949,
PRA1.B2, CM3, QWRF6, PMT6, CAM7, AT1G23990, XTH21, AT1G17630, ERCC1, AT2G11820, AT2G12730, AT1G62420, AT2G05020, LOG9, AT4G16215, AGC2-1, AT3G24750, AT1G06170, VEP1, AT1G55140, AT1G45010, AT3G25290, AT1G62886, AT5G63905, AT5G04550,
AT3G05460, PSBR, ERF2, AT4G13030, AT1G11210, AT3G01350, NF-YA3, AT5G37790, AT3G57210, AT5G20110, AT2G21640, AT5G36000, AT2G22160, KNAT7, AT5G26233, CH1, AT5G59070, AT3G49960, DES1, AT1G47380, AT3G52905, PIP5K2, AT5G46295, AT3G02620, UBC22,
AT5G66480, AT5G44925, AT4G10890, AT5G38020, DWA2, AT5G49250, AT1G35516, AT5G19580, AT4G14746, AT4G32960, SPO11-2, BZIP34, AT3G43120, VGD1, AT1G69860, GAUT14, AT5G07710, AT5G14470, AT1G35790, AT5G23460, HDG10, ABCG17, AT3G59650, CYP96A10, AT3G44005,
AT1G61200, AT5G53610, AT1G72430, AT2G26730, AT3G29033, AT4G26380, CYCA3;4, AT1G37080, ADF9, AT5G56160, AT4G29710, AT3G21330, AT4G25410, AT1G77746, AT2G28200, AT2G32450, AT4G08876, U1A, SLP3, ALS3, ATL15, CLA1, AT1G17940, AT4G01575, AT3G15330,
AT2G38920, PCME, AT4G03911, AT1G75000, CNGC17, AT1G42580, RAD51B, AT3G29210, AT2G28810, AT5G54830, AT2G10480, RH39, ASN3, FOP1, AT3G26720, LYK2, AT3G30767, AT1G43930, FTRA2, AT5G18407, AT4G08695, AT2G18520, AT1G36310, OFP2, AT3G25660,
AT2G27520, AT1G76800, AT5G28497, CSLG3, ARF21, AT2G13180, AT4G39830, MYB78, MENG, AT1G31258, UGD1, AT3G44570, ftsh3, AT3G29647, AT3G33163, ATX1, AT2G29800, SK1, MIR172d, ACO2, HSL2, YUC1, scpl25, AT1G35360, NAC080,
FAH2, FLA1, BSK11, DTX35, KUP6, SHA, AT1G32030, EX2, AT4G25400, AT2G14020, PD1, AT4G12065, OZF1, AT4G08134, AT2G17556, TBL39, AT1G03230, AT1G78820, AT1G22120, AT5G12350, AT5G35405, AT5G35160, AT5G65305, AT1G26558, MKK7,
AT1G21950, HSFB3, AT2G04480, AT1G23150, AT2G09850, AT3G30650, WSD1, AT5G43870, MES17, ERF4, CCB4, OPT4, AT1G29100, AT2G42730, AT5G37175, AT3G15490, AT3G30875, AT2G43250, GALS2, SCO3, AT4G27595, AT3G11673, AT5G01380, AT1G70740, IQD29,
AT1G66060, HA9, AT3G15700, AT2G10555, AT5G42140, LBD42, AT4G30030, XPB1, AT3G30396, AT5G64640, AT4G35850, AT3G27321, AT2G20280, MYB27, AT2G25510, AT4G28940, AT5G38910, AT4G13620, AT4G25070, AT5G26805, AT5G05400, AT1G28630, NIA2, AT1G19835, ERF6,
AT2G02430, AT2G20362, AT1G67350, AT3G11405, AT3G47210, AT4G10860, AT1G68735, AT2G27228, AT2G15610, AT4G03200, AT1G77700, AT2G37435, AT3G30580, MYB40, AT3G29577, AT4G14819, TRM26, AT4G34920, AT1G23120, AT3G30460, CLE10, DEG9, AGL23, DEG4, BGAL14,
AT5G27220, ANAC026, AT4G22770, AT1G47970, emb2739, AT4G35165, AT2G06845, AT4G09830, AT5G60460, AT3G24535, AT2G26620, AT1G35900, AT1G13970, AT5G28491, AT1G67750, WRKY13, ARP7, AT4G02110, CYP89A3, AT5G35780, GA3OX3, AT2G30505, AT5G27920, AT1G62975, AT1G08985,
AT1G42515, AT1G06990, AT2G13280, AT5G12260, AT5G37540, TMK1, AT5G35340, RR24, AT2G20390, DBP1, AT1G10900, AT3G19920, AT3G61160, GLR2.6, AT5G25920, BOP2, AT1G80720, AT1G19394, AT5G08440, AT2G17000, AT2G13840, AT5G34852, AT3G08030, AT4G23540, AT1G73230,
AT2G18680, AT1G57580, AT1G42120, BRD4, AT5G46530, WRKY38, AT4G08570, NHD1, AT5G06330, AT5G02000, STOMAGEN, AT3G20460, SVL2, AT1G30080, AT4G14900, AT2G26840, DI21, AT4G37250, AGL93, AT5G49100, AT2G03350, EXPA10, AT1G18610, AT1G56400, LAC10,
AT1G33785, AT5G27715, AT5G37530, AT5G44010, AT2G07310, ICDH, AT3G46260, AT3G22050, FLA2, AT1G76270, AT2G03950, AT5G28845, ACC2, KCR2, AT4G02090, AT5G18610, GGP1, AT3G15358, VIM1, AT5G40110, AT1G35614, AUL1, AT3G55258, AT3G44270, AT4G12450,
AT5G53800, MIR845b, MYA2, AT5G33393, AT2G06380, AT1G14600, CCoAOMT1, VSR2, AT2G34080, AT5G45310, DSEL, EXPA15, AT3G36659, BZIP27, AT5G18630, CORI3, MIR406, AT3G55590, AT2G26690, AT2G30615, SQN, AT2G05360, NAC061, UMAMIT25, CPK21,
AT3G09990, Kin3, AT1G76954, AT5G26590, AT1G60095, AT2G22030, CVP2, AT4G13790, AT4G04692, SPX1, AT5G07490, RAP2.9, KNAT4, AT5G09940, AT1G42852, TPR7, AT1G15860, AT4G03590, AT5G50050, MAP1C, AT1G22882, LSH3, AT1G19600, ROF1, OFP13,
AT3G30520, TBL36, AT2G34340, GA3OX2, AT3G45443, AT2G43500, AT5G54320, SAP7, AGL8, ARABIDILLO-2, AT4G35270, AT4G21920, IDL3, HWI1, AT3G49050, AT2G47500, FD, AT5G56430, AT5G16950, AT1G36960, UGT88A1, AT2G31370, MHX, AFB3, AT5G42825,
AT3G31990, AT5G11460, AT4G04296, AT5G14210, CHIA, VAB2, AT3G27470, KAT2, AT5G11240, ANK1, AT3G53360, AT2G35605, AT3G53630, RIC4, AT4G11300, ACA7, AT4G35870, AT1G61660, AT4G28775, ZAT11, AT2G17477, PAL4, CID4, AT2G18490, AT5G02530,
GSL04, TMT1, AT1G31710, SUR1, AT5G09840, AT2G18140, AT3G27950, AT5G61450, AT5G26717, AT3G47980, PPCK1, AT3G27150, AT1G51805, ACA11, AT3G28040, ABR1, AT2G15930, BGLU29, AT3G43540, AT1G78476, AT5G47060, AT5G46610, AT3G16180, AT3G07870, AT5G54480,
STN7, AT5G44050, SPPL2, AT4G07840, AT3G10970, GSTF10, AT5G59110, AT1G34250, AT3G27050, EXP3, FTM1, AT5G06770, AT1G76230, AT2G06904, AT4G08956, AT3G44190, ATCSLA15, AT3G02890, AGL44, AT2G11800, AT1G24388, NAC070, AGP4, AT1G24440, AT3G18260,
AT5G51670, AT5G15050, AT3G25700, AT4G20250, AT1G09812, AT2G39580, AT2G35613, AT1G43000, EXP26, AT4G17830, AT3G19895, AT3G44710, AT4G31980, SYP52, GER1, KCS6, AT1G18700, ARA-2, EP3, ABF2, AT2G11485, AT3G46570, AT3G06990, MIR866, AT2G06830,
DEG6, CAB2, AT5G33422, AT4G08455, PIN3, AT3G09280, NADP-ME2, AT3G49340, AT1G79970, CIA2, PUM14, AT1G29980, AT4G17260, AT5G17730, AT1G15130, AT5G05450, AT1G71980, AT1G31835, MYB98, AUG6, AT5G32900, RLP5, AT5G52140, AT2G01480, AT1G31530,
AT1G30240, AT2G37650, AT1G65180, AT5G54661, ABI3, AT3G50520, AT1G48745, AT4G39361, AT2G24080, AT3G20850, EGY1, AT2G21220, AT5G27970, AT4G04580, AT5G04920, CYP72A14, AT3G14395, AT3G48240, AT3G46840, AT2G37130, AT1G43680, YAB5, WRKY23, AT3G20380, AT1G49850,
RALFL14, HD2B, AT3G30712, AT5G25625, AT3G29791, PUT5, ABCG3, AT4G20820, AT1G29950, AT5G57410, AT1G35180, AT5G59360, PRORP3, AT4G34930, EDA12, AT3G39935, AT3G45260, AT1G20735, AIL5, AT2G11640, AT4G19750, AT1G20670, LSH5, AT5G18030, AT5G54400,
RRF, SIS3, NAC1, AT1G51330, AT5G64650, MIR172a, SMZ, AT4G09160, AT5G44973, LBD33, NRS/ER, AT5G06050, AT5G20736, AT2G16410, Cand2, AT5G04960, AT5G35995, AT3G21040, AT1G23450, AT2G25790, AT2G32030, AT1G37180, CAF1, AT3G30330, QRT3,
ARF12, AT4G15620, XTH33, AT4G24070, MAN7, MIR405d, AT4G08691, AT4G40050, PEP7, AT2G25030, AT5G52530, AT1G65490, SPPL1, PMAT2, AT1G56210, AT2G14980, AT5G03120, AT3G46610, AT3G57990, AT5G38500, AT1G63420, TCP24, SAR2, AT5G49990, AT4G08270,
AT1G49460, AT3G22920, AT3G27809, LDL3, TAFII15, AT3G47100, AT3G29760, AT3G12915, UBC31, ANT, AT5G35348, AT1G44085, AT1G69485, AT5G57610, AT2G38905, AT5G10200, ERF15, GTE7, AT-HSFB2B, AT1G51355, PIRL5, AT5G37440, SUS3, OFP1, AT3G03700,
AT1G79030, LPLAT2, AT2G01680, AT3G22345, AT1G55205, KCS1, AT5G03668, AT4G34770, LARP1a, AT3G28915, AT4G08872, AT4G08039, RSH2, NF-YC9, HERK2, DDI1, AT4G06646, AT1G69890, PSK6, AT1G36880, AT2G22955, AT5G11600, BETA-VPE, AT1G12010, AT3G32975,
AT1G59630, MAD1, AT4G13450, AT3G21960, AT4G21903, AT5G17250, AT1G67400, AT3G10195, AT2G02170, AT1G12020, AT4G11655, AT4G39360, AT5G35926, VIT1, AT1G42150, ARL1, AT1G30320, TPPJ, AT1G13340, BGAL4, AT2G22805, AT5G61680, AT5G52065, AT2G02960, AT2G38152,
AT3G58020, AT3G53070, AT2G27710, COR15B, NDPK1, AT1G62950, XERICO, HMGA, UMAMIT35, AGP15, CAM3, AT5G33240, AT3G47110, AT1G36622, PSI-P, OVA6, AT2G14760, AT1G35186, AT1G22480, AT3G20640, ACR9, AT4G12290, AT1G34640, EGL3, AT4G22620,
CYCP4;2, AT1G47900, AT5G39365, AT5G42220, AT3G62620, AT3G44010, AT5G22020, BGLU47, AT4G21630, AT2G22510, AT3G21940, AT5G39350, RLK902, AT2G05920, TBL2, RKP, EDE1, AT1G42530, AT1G10350, RAV1, AT1G70750, ZFP8, AGL71, EXO70A1, AT1G21738,
AT2G44820, AT5G26020, AT4G32920, AT2G20605, AT2G16960, AT1G22490, AT3G07940, AT1G14240, AT5G25570, AT2G36950, AT4G04167, UBQ12, SIP1A, STY8, AT5G35290, AT5G65040, AT5G55430, AT3G44610, APL, AT2G03920, AT2G12083, AT1G06100, PnsB3, AT4G16165, ARF19,
WRKY40, AT3G24850, AT2G07486, AT4G08053, AT3G47400, AT3G07400, AT2G14570, AT3G13480, AT2G22420, AT2G28580, AT3G43205, AT5G37740, AT5G14480, RGA1, WOX8, AT1G44125, AT1G12938, RBL, GIK, AT1G58150, AT1G34740, PAS1, PUP17, AT3G29572, AT1G16515,
ACT12, AT4G11170, AT1G21330, AT5G26810, AT5G26740, MPI7, AT2G39430, AT5G01230, TBL25, GH9B13, AT2G19980, AT3G21360, AT3G42245, AT4G03700, AT1G10300, YSL3, AT2G13090, AT2G19710, AT5G20370, AT5G12220, AT1G80120, AT4G18260, AT1G53040, AT4G06480, AT5G41590,
PR1, AT4G06553, AT2G40570, AT3G18230, AT1G61790, CYP710A4, GR1, AT4G18425, ATP-PRT1, SK8, AT3G16510, AT4G33080, AT3G44030, AT4G30990, AT5G24610, AT2G18196, SHI, AT2G24625, AT4G26130, AT3G56820, AT3G24480, SK19, AT3G03620, AT3G13040, AT3G45935,
U12, SOL1, AT4G13550, AT3G52460, AT3G43128, CYCD7;1, AT3G25495, AT2G03410, AT3G18779, AT3G03855, AT5G46080, AT5G51630, CYP82C3, AT1G12423, CSLB06, AT1G78230, AT3G29037, LCR7, EFE, AT1G44970, PLE, AT1G17200, NAC007, AT1G06440, YUC6,
AT5G20260, SBT4.13, SGF29b, AT5G26290, AT5G34828, AT5G55010, AT5G07960, AT1G07300, AT1G32580, AT3G03940, PSKR2, NPQ7, AT1G63880, AT1G47625, AT3G24230, AT3G24180, AT5G43260, AT5G61990, CSLG2, AT1G23040, AT2G12420, AT3G44230, KT2/3, AT5G19070, RR13,
AT1G35210, AT3G27490, AT3G49520, CHX16, HUB2, TIR1, SUN1, Fh5, AT3G23350, AT5G07020, AT1G80230, AT3G43550, AT1G75900, HB1, AT3G30630, UPS5, AT1G13200, NIT4, DIN2, LINC1, AT1G07160, AT2G23360, AT5G39850, AT4G15715, AT5G14730,
AT5G65687, AT2G25210, AT4G36850, SSL2, PIP2B, AT5G49600, ENT7, ESE2, CESA10, AT2G11610, AT5G37880, AT4G01400, RD20, AT3G06450, AT1G24405, ANT1, BGAL15, AT3G43586, TET5, AT5G16680, AT2G26720, AT4G07786, AT3G21910, AT2G17300, AT1G22930,
VHP2;2, AT3G09000, AT3G09320, AT1G48060, AGD1, LOX1, AT3G27090, JAR1, CAT3, AT2G36854, IPT8, AT2G14440, AT5G64501, GC5, FBS2, UNE10, AT4G07031, HA11, MLO15, AT2G25560, AT5G26360, AT5G01712, ERF53, AT5G33398, Hsp89.1,
AT2G25500, AT5G46140, WAG2, AT5G25400, AT2G22460, AT3G04181, AT2G43670, AT4G10870, AT5G64342, NLP7, AT1G51310, AT4G04957, AT1G31210, AT4G05581, ROP9, AT4G29680, AT3G25150, AT5G52930, AGL21, NIC3, AT1G37933, AT5G16160, AT5G03920, AT3G06310, AT5G58830,
AT2G35859, BEH2, OCT4, LOG6, PLPB, SAH7, PRA1.G2, AT1G24480, EHD2, AT1G73210, AT1G43720, MIR169f, AT1G58230, RKD1, AT4G29630, LCV1, WRKY11, RTFL16, SHN2, XTH17, MAP18, AT5G25210, AT1G63470, NCED4, IQD26,
AT1G42410, CYP79C2, AT1G26380, AT3G14205, AT4G17470, AT1G06645, GIL1, AT5G51055, AT2G02060, AT3G61200, AT3G42054, AT4G22610, AT4G14695, PHO1, AT2G25920, PBB2, AT1G35930, ATCSLA09, AT1G28135, AT5G58920, MYB49, TET13, CGA1, AT1G12500, AT3G05170,
G6PD1, MIR397a, RAN1, AT1G68160, GP ALPHA 1, AT1G43840, RFR1, AT2G05845, AT3G27410, AT5G45280, LCR28, AT1G50290, HDG11, FBA8, BRK1, RGP2, AAH, GONST4, AT3G22961, AT5G28000, AT3G45160, AT1G33090, AT2G42480, AT3G28680, AT1G63835,
AT5G26345, AT3G45800, AT2G27780, AT5G67130, AT5G40605, AT1G64583, XTH10, AT5G43175, EBF1, AT1G08750, AT3G24542, AT4G26055, AT3G61962, AT5G39530, AT5G39200, AT2G31425, AT1G64530, RHA1A, AT3G60380, AT1G22750, AT1G09060, AT3G06180, AT5G41460, AT5G65575, AT4G02100
